Compound: RP 67580
Species: Homo sapiens
Database: Probes & Drugs

Targets (7):
- MAPT (microtubule associated protein tau): biochemical pActivity 5.05
- TSHR (thyroid stimulating hormone receptor): biochemical pActivity 4.8
- TACR1 (tachykinin receptor 1): antagonist; biochemical pActivity 7.7; cellular pActivity 7.52
- KMT2A (lysine methyltransferase 2A): biochemical pActivity 4.45
- CYP3A4 (cytochrome P450 family 3 subfamily A member 4): biochemical pActivity 5.5
- LEF: biochemical pActivity 4.9
- MEN1 (menin 1): biochemical pActivity 4.45
